# NFYB (nuclear transcription factor Y subunit beta)

Organism: Homo sapiens
Source: ChEA3 tissue library, ovary
Content: genes co-expressed with the factor in samples of this tissue

Co-expressed genes (300):
ABRAXAS2 DCTN2 CHMP2B NUDT21 NAE1 NPM1P9 UNG DENR PRORP UBE2J1 RNF145 TMPO MBIP EEF1A1P1 SLC25A3 TTC9C RP11-302B13.1 SCYL2 SKA2 RAB14 YEATS4 CDK2 DHX40 NUFIP1 PPP2CA
PTPRR KIF23 TSN PPP1CC NEDD1 NACA NAP1L1 RPA2 PTGES3 NUP54 SYNCRIP STMN1 NPM1P12 CNBP HNRNPF SUMO2 API5 RPS17P5 BUB1B RPAP3 DUXAP8 UBQLN1 PPP6C NACAP8 FAR1
TMEM263 AC015849.14 CDC37L1 RPSAP61 MTX1LP GNAQ NPM1P31 HNRNPDL RBM34 RFC5 RP11-216N21.2 AC009302.2 ORC3 RP11-73B8.2 RFC3 AC005740.3 MFF PSME3IP1 RHOBTB3 RAN METAP2 NAA50 RP11-89K11.1 RPL4P5 CSNK2A1
MKRN2 RAB11A ARL1 HNRNPA1P23 RP11-20O24.4 OR2T8 MELK RAB23 KHDRBS1 DHX9 BRD7P5 RP13-15M17.1 MORF4L1 RPL29P22 TPMTP1 RPS3AP15 YWHAB OR6K1P RNF111 INTS14 OLA1P1 FBXL21P RP11-52B19.1 HNRNPC TIMM8AP1
CEP57 RP1-313L4.4 ZNF227 RP11-421N8.1 RTRAF DNAJC8 RP11-204K16.1 MSL3B MAPRE1 NONO IGKV2D-24 RAB10 MTERF2 BEX1 ARL8B ERVMER34-1 EIF3J VDAC3 HSF2 SLC71A1 RP11-432M8.12 RPS3AP25 MTATP6P2 TPM3P1 CHCHD3P1
RPS4XP9 TTK RAD18 EIF4A3 OR7M1P CGGBP1 FEZ2 DBF4 RP3-445O10.1 RP11-297K7.1 FUNDC2P2 LGALS12 LIMA1 TTC27 SRP9 BUB1 ARPC3 HMGB1 PCMT1 PSMG2 FH DIMT1 RALB RP11-57C19.6 PCNA
CTC-512J14.5 PSMA1 VPS35 CELF6 SUMO2P4 RP11-113C12.4 CEP20 RWDD3 AZI2 RPS26P6 ANXA5 DNAJA2 EXOSC9 SNRPC RFC4 CFL2 ATP5IF1 RPL6 CRY1 RP11-415I12.2 GINS1 CS NT5C3A NDUFB4P12 DEGS1
SRSF3 KRT8P19 MEX3B DNAJC25-GNG10 E2F6 RRN3 OR2L8 SRP72 ZWILCH ARPP19 H2AZ1 CBR4 PAIP2 RMP64 UBE2D3 PARP4P2 SET CTA-331F8.1 ZBTB2 PM20D2 METAP1 RP11-483K5.2 SHCBP1 AC005041.11 NEMP1
GRPEL2 IDH3B PIGW ABCE1 PSMA2P3 SNW1 GRSF1 RDH14 HSPB2 PRC1 RANBP9 GDI2 HDAC2 NPM1P51 RP11-321E2.6 CCDC43 COCH G3BP1 MRPS9 PPME1 BTF3 DNA2 ITGB1BP1 KNSTRN HYLS1
RAB4A RNGTT NAA35 MYO6 FBXO34 HMGB3 RBM22 NCAPG2 YTHDF2 YWHAZ DDIAS NUSAP1 RPL23AP97 SMARCE1 STIL FKBP3 SPPL3 CDK1 RPS24P13 RAD17 DEPDC1B AC012513.4 XRCC6 PRDM4 METTL4
TBC1D3H IST1 HSPA13 VTA1 UTP20 LRIF1 MICOS10P3 C4orf46 RP11-408P14.1 GARIN6 C9orf40 PPP2CB MTRF1L FANCI GPBP1 ZNF22 DESI2 RPL41P2 ARL2BP RP11-170M17.2 CH507-42P11.1 HMGN2 BEND3P1 GALC DCTD
NPM1P21 GABRA5 YWHAE CCNA2 RNF138 FAM86LP UBE2V2 MGME1 RHEB UTP18 UBE3A RRP1B NUP37 ZW10 CCNB1 CBX1 RPA1 PRKAR1A HAUS1 RP11-350E12.5 HPF1 CDK2AP1 PSG9 HNRNPU NR2C1
